Organism: Caenorhabditis elegans
Source: Alliance of Genome Resources curated wild-type expression

Genes expressed here (1):
- nhr-57 (Nuclear hormone receptor family member nhr-57): (Nematoda Life Stage, in situ reporter) PMID:31126994

Structure: P8.pp nucleus
nucleus of pedigree P8.pp
Identifier: WBbt:0002554
Parent terms: is a continuant; is a nucleus; is a Nucleus; part of P8.pp; part of hyp7 syncytium hermaphrodite
